IFNA4
Homo sapiens, Harmonizome dataset Pathway Commons Protein-Protein Interactions

interferon, alpha 4.  (NCBI Entrez Gene Database, 3441)

Link: http://www.ncbi.nlm.nih.gov/gene/3441
Set type: interacting protein
Association: protein-protein associations from low-throughput or high-throughput protein-protein interaction data
Measurement: association by data aggregation

Genes (9):
IFNAR1, JAK1, PTPN1, PTPN11, PTPN6, SOCS1, SOCS3, STAT1, TYK2
